Transcription factor: ZNF627 (zinc finger protein 627)
Species: Homo sapiens
Database: ChEA3 tissue library, endocrine glands
Content: genes co-expressed with the factor in samples of this tissue

Co-expressed genes (300):
ZNF441 RP4-814D15.1 ARRDC4 CXADR RP11-39C10.1 SUCLA2P2 MAGEA1 H4C14 RP11-673E1.3 RAD17P2 MAGEA12 RP11-272L13.4 ZNF887P DYRK3 MYH13 SRPK2 RP11-114M5.1 H2AC15 RBL1 HMGB1P14 RALGAPA1P1 ARRDC3 RP3-407E4.4 TET1P1 MAGEA9B
ZNF146 ARL5B FAM111B H2AC16 RPL23AP30 FANCB H4C4 VMA21 RP11-30H9.1 KRT18P54 CTBP2P8 GPR3 SHOX2 RP11-225N10.3 ZBTB10 GNG12 CRYZP1 MMP16 HBP1 PPP1R12A ZNF433 RP11-272L13.2 DUTP2 MCM7 NCR3LG1
ZNF700 ZNF184 DBF4P1 AC073091.2 SOCS4 RP11-959I15.1 MAGEC2 OCLM MKLN1 SEPTIN7P6 ZBTB34 RCOR1 HNRNPA1P29 M6PR RP11-1070B7.2 RP11-406H23.5 NUP58 DTL MTND4P32 H2BP1 PTGS2 RBM24 RPL21P121 LIN54 CKS1BP3
RRN3 ZNF625-ZNF20 ATP6V1B2 ZBTB11 ARF1P3 ATAD2 CLDND1 SLC19A2 DSCR4 EREG TIPARP MRPS18BP2 RPSAP13 PHB1P12 RBM15 DDX18P1 OTOGL FERMT2 RP11-235P11.1 EIF4EP1 GPNMB KLF10 NAMPTP1 EGFL6 ZNF44
MTPN RAB8B PWWP2A EPHA5 NF1P4 H2AC11 EFL1P2 RP11-606P2.1 CFHR3 CTD-2269E23.2 XRCC2 ZNF484 CXCL2 HACD2 XRCC3 ZNF367 NUFIP2 RP11-393I2.2 CELF1 SAR1A H3C3 GCNT1P2 RP11-259G18.2 RP11-1070B7.3 AKAP9
CHD1 RASAL2 OR2L1P TAS2R50 ZNF398 RP11-560A7.1 OBP2A MAGEA2B BRAF TAS2R18P LBP CD70 PDHA1P1 KPNA4 SLC39A14 H2BC17 H2AC18 KRT12 LCORL AMD1 ARHGAP5 RLF RFPL4AP3 EZH2 RP11-575G13.2
ARL8B ZNF35 HRK RAB9BP1 RP11-160A9.3 GAS2L3 FERP1 GNAT3 AHR IFRD1 PI4K2A RP11-335E8.1 REV3L BAZ1B PTAR1 NUP153 H2AC7 C4orf46 NEU1 RP11-403B2.10 CTD-2540L5.9 RP11-18B3.2 RP11-498E11.2 KRASP1 CTD-2008O4.1
RP11-173G21.1 CTDSPL2 ELL LAMP2 RP11-74D7.1 H2AC14 LIN7C RRAGD RP11-767N6.2 NPAT ZNF625 ZNF138 TAF9 RPL7AP65 AC023128.2 RP11-330M2.4 ADAM20 H2BC9 MDFIC ZNF644 BARD1 ZNF324 YWHAG B3GNT5 RP11-1174L13.2
MTCYBP32 ZNF136 MTND5P26 SDCBP KLHL26 VCX3A AC092641.2 ODC1 KRTAP19-1 RBM27 ZNF473 ISL2 H3C7 MTATP6P19 VAPA OR52E6 CTD-2522E6.4 KBTBD11-OT1 MFAP3 PAICSP1 ZNF680P1 RP11-63K6.1 MAGEA3 KIF24 NFYA
PPP1R3C PCSK1 DDX20 TYRO3P TMEM38B RPL29P29 KCTD7 HAPLN1 CDC42 ZNF155 KLHL11 MTND4P15 UFM1 NEMP1 PEX13 ARL13B YES1 CTB-152G17.5 PLEKHF2 ZNF530 E2F3 HASPIN CCNE2 GEM TSPAN8
SEC61A2 CDC25A RP1-224A6.8 RP11-447G11.1 ULBP3 ZFYVE1 PNP AC006539.3 OR52E5 AC007279.2 RPRD1B CSAG1 ALKBH1 MARCKS PVR DDX6 BAG4 NDUFB8P1 PAGE2 RP11-757C15.4 RYKP1 ZNF649 HNRNPA1P68 RP11-601H16.1 MAGEA2
TICRR RBM48P1 RP3-522J7.5 DSCR8 MCM10 H4C3 SERPINB2 PTGER2 RHOQP1 COX6A1P2 H1-4 PRL ZMYND19P1 CCNT1 VDAC1P12 LTN1 HELLS TRPC4 RPS6KA3 RP11-162O14.1 RP11-162O14.2 ZKSCAN8 GAPVD1 CENPQ LINS1
